Organism: Homo sapiens
Source: Harmonizome dataset DISEASES Text-mining Gene-Disease Association Evidence Scores 2025
Set type: disease
Association: gene-disease associations from automated text-mining of biomedical literature
Measurement: association by text-mining

Genes (137):
- VAMP2 (vesicle associated membrane protein 2)
- SNAP25 (synaptosome associated protein 25)
- DENND11 (DENN domain containing 11)
- SYT2 (synaptotagmin 2)
- SV2A (synaptic vesicle glycoprotein 2A)
- VAMP1 (vesicle associated membrane protein 1)
- SV2C (synaptic vesicle glycoprotein 2C)
- GPA33 (glycoprotein A33)
- SYT1 (synaptotagmin 1)
- SCAND1 (SCAN domain containing 1)
- SV2B (synaptic vesicle glycoprotein 2B)
- BRD3 (bromodomain containing 3)
- STX1A (syntaxin 1A)
- ALLC (allantoicase)
- PEX19 (peroxisomal biogenesis factor 19)
- GP2 (glycoprotein 2)
- VAMP4 (vesicle associated membrane protein 4)
- VAMP5 (vesicle associated membrane protein 5)
- VCPIP1 (valosin containing protein interacting protein 1)
- YKT6 (YKT6 vesicular SNARE protein)
- TUSC3 (tumor suppressor candidate 3)
- MUSK (muscle associated receptor tyrosine kinase)
- ALB (albumin)
- TAC1 (tachykinin precursor 1)
- SNAP23 (synaptosome associated protein 23)
- STX1B (syntaxin 1B)
- ST8SIA2 (ST8 alpha-N-acetyl-neuraminide alpha-2,8-sialyltransferase 2)
- STX2 (syntaxin 2)
- TXN (thioredoxin)
- SYT3 (synaptotagmin 3)
- RAPSN (receptor associated protein of the synapse)
- COPS9 (COP9 signalosome subunit 9)
- CHRNE (cholinergic receptor nicotinic epsilon subunit)
- CTRB2 (chymotrypsinogen B2)
- CTRB1 (chymotrypsinogen B1)
- DOK7 (docking protein 7)
- TRPV1 (transient receptor potential cation channel subfamily V member 1)
- CPE (carboxypeptidase E)
- VAMP3 (vesicle associated membrane protein 3)
- P2RX3 (purinergic receptor P2X 3)
- FCGRT (Fc gamma receptor and transporter)
- HMGN4 (high mobility group nucleosomal binding domain 4)
- COLQ (collagen like tail subunit of asymmetric acetylcholinesterase)
- NSF (N-ethylmaleimide sensitive factor, vesicle fusing ATPase)
- CDH1 (cadherin 1)
- SLCO6A1 (solute carrier organic anion transporter family member 6A1)
- SVOP (SV2 related protein)
- ANTXR2 (ANTXR cell adhesion molecule 2)
- CDR2 (cerebellar degeneration related protein 2)
- TYRP1 (tyrosinase related protein 1)
- NAPA (NSF attachment protein alpha)
- EFS (embryonal Fyn-associated substrate)
- ERVW-1 (endogenous retrovirus group W member 1, envelope)
- NKX2-1 (NK2 homeobox 1)
- VAMP7 (vesicle associated membrane protein 7)
- LRP4 (LDL receptor related protein 4)
- BCHE (butyrylcholinesterase)
- CDK2AP1 (cyclin dependent kinase 2 associated protein 1)
- DPH7 (diphthamide biosynthesis 7)
- CHAT (choline O-acetyltransferase)
- EEF2 (eukaryotic translation elongation factor 2)
- CASS4 (Cas scaffold protein family member 4)
- RABGGTA (Rab geranylgeranyltransferase subunit alpha)
- DNAL1 (dynein axonemal light chain 1)
- MRAP (melanocortin 2 receptor accessory protein)
- ADCY10 (adenylate cyclase 10)
- RAB5A (RAB5A, member RAS oncogene family)
- TRPA1 (transient receptor potential cation channel subfamily A member 1)
- STX4 (syntaxin 4)
- CHRND (cholinergic receptor nicotinic delta subunit)
- NGF (nerve growth factor)
- CHRNB1 (cholinergic receptor nicotinic beta 1 subunit)
- CKMT2 (creatine kinase, mitochondrial 2)
- CKMT1B (creatine kinase, mitochondrial 1B)
- CKB (creatine kinase B)
- CPB2 (carboxypeptidase B2)
- CKM (creatine kinase, M-type)
- INS (insulin)
- TNF (tumor necrosis factor)
- BDNF (brain derived neurotrophic factor)
- ERV3-1 (endogenous retrovirus group 3 member 1, envelope)
- ERVFRD-1 (endogenous retrovirus group FRD member 1, envelope)
- SCN4A (sodium voltage-gated channel alpha subunit 4)
- TMPRSS15 (transmembrane serine protease 15)
- MB (myoglobin)
- GMEB1 (glucocorticoid modulatory element binding protein 1)
- IZUMO1 (izumo sperm-oocyte fusion 1)
- KNG1 (kininogen 1)
- RNGTT (RNA guanylyltransferase and 5'-phosphatase)
- ACHE (acetylcholinesterase (Yt blood group))
- DNAJC5 (DnaJ heat shock protein family (Hsp40) member C5)
- CD4 (CD4 molecule)
- HACD2 (3-hydroxyacyl-CoA dehydratase 2)
- GMPPB (GDP-mannose pyrophosphorylase B)
- SEC22B (SEC22 homolog B, vesicle trafficking protein)
- SUCO (SUN domain containing ossification factor)
- AGRN (agrin)
- IL6 (interleukin 6)
- CRP (C-reactive protein)
- RAD51 (RAD51 recombinase)
- BASP1 (brain abundant membrane attached signal protein 1)
- ING2 (inhibitor of growth family member 2)
- MDH2 (malate dehydrogenase 2)
- ATP4A (ATPase H+/K+ transporting subunit alpha)
- ATP12A (ATPase H+/K+ transporting non-gastric alpha2 subunit)
- HCFC2 (host cell factor C2)
- PIK3C2A (phosphatidylinositol-4-phosphate 3-kinase catalytic subunit type 2 alpha)
- ANTXR1 (ANTXR cell adhesion molecule 1)
- CPB1 (carboxypeptidase B1)
- LGALS4 (galectin 4)
- HSP90AA1 (heat shock protein 90 alpha family class A member 1)
- EEA1 (early endosome antigen 1)
- IL10 (interleukin 10)
- SYN1 (synapsin I)
- IL1B (interleukin 1 beta)
- GYPA (glycophorin A (MNS blood group))
- IGHMBP2 (immunoglobulin mu DNA binding protein 2)
- CDC42 (cell division cycle 42)
- IFNG (interferon gamma)
- TJAP1 (tight junction associated protein 1)
- VAMP8 (vesicle associated membrane protein 8)
- PLA2G2A (phospholipase A2 group IIA)
- PLA2G4E (phospholipase A2 group IVE)
- LGALS2 (galectin 2)
- DENND2B (DENN domain containing 2B)
- RARA (retinoic acid receptor alpha)
- CD8A (CD8 subunit alpha)
- PXDNL (peroxidasin like)
- HSP90AB1 (heat shock protein 90 alpha family class B member 1)
- PXDN (peroxidasin)
- TLR5 (toll like receptor 5)
- GDNF (glial cell derived neurotrophic factor)
- NASP (nuclear autoantigenic sperm protein)
- SLC18A3 (solute carrier family 18 member A3)
- TXNDC12 (thioredoxin domain containing 12)
- STX3 (syntaxin 3)
- ING3 (inhibitor of growth family member 3)

Gene list: Botulism
A primary bacterial infectious disease that involves intoxication caused by botulinum neurotoxins (BoNTA, B, E and F) located_in neuromuscular junction, resulting in descending muscle paralysis, has_material_basis_in Clostridium botulinum A, has_material_basis_in Clostridium botulinum B, has_material_basis_in Clostridium botulinum E and has_material_basis_in Clostridium botulinum F. (Human Disease Ontology, DOID_11976)
